decreased susceptibility to Parvoviridae infection
Mus musculus, Mouse Genome Informatics, Mammalian Phenotype annotations of single-gene genotypes

decrease in the likelihood that an organism will develop ill effects from infection with a Parvoviridae virus or from components of or toxins produced by a virus from this Family

Identifier: MP:0020923
Synonyms: resistance to Parvoviridae viral infection
Parent terms: is a decreased susceptibility to viral infection; is a abnormal susceptibility to Parvoviridae infection

Genes whose perturbation gives this phenotype (1):
- AU040320 (expressed sequence AU040320): AU040320<em1Janc>/AU040320<em2Janc> PMID:26814968
